# CDKL5 (cyclin dependent kinase like 5)

Organism: Homo sapiens
Source: KEA3, PhosphoSitePlus 2021 library
Content: substrates from PhosphoSitePlus

Substrates (5):
CDKL5, CEP131, DLG5, LRRC4C, MAP1S
